# splicing factor binding

Organism: Candida tropicalis MYA-3404
Source: Gene Ontology annotations
Aspect: molecular function
Evidence codes: IEA electronic annotation

Binding to a protein involved in the process of removing sections of the primary RNA transcript to form the mature form of the RNA.

Genes annotated directly (1):
- CTRG_03476 (U2 snRNP complex subunit YSF3): enables, IEA

Identifier: GO:1990935
Parent terms: is a protein binding
